Organism: Homo sapiens
Source: miEAA, miRTarBase mature

microRNAs (8):
hsa-miR-18a-5p, hsa-miR-10a-5p, hsa-miR-4310, hsa-miR-3658, hsa-let-7b-5p, hsa-miR-17-5p, hsa-miR-18b-5p, hsa-miR-7157-5p

microRNA set: COX7B
